Organism: Homo sapiens
Source: ChEA3 tissue library, lung
Content: genes co-expressed with the factor in samples of this tissue

Co-expressed genes (300):
MTO1, RPS6KA5, CA5A, ZNF445, MGAT4C, FAM221A, CCDC122, NANOG, CYSLTR1, SLC35E3, RP11-307A17.2, C15orf40, ZNF793, CRYBB2P1, ZNF519, ZNF506, CYB5R5, KCNB1, NIBAN3, MCF2L2, ZNF788P, ACOT11, RGMA, METTL21A, C4orf36,
CATSPER2, RP11-10O17.1, INO80C, PCDHA4, ZNF713, RNFT2, RP11-749H20.3, KIR3DX1, MTRFR, CFAP92, ZNF891, CCDC30, ASB3, ADCY2, MYLK3, OPHN1, EYS, ZNF562, RILPL1, MED9, RP5-1000K24.2, ZNF670-ZNF695, RDH16, RAD51D, TRIM73,
ZNF850, OPRD1, HTN1, LRRTM4, EFCAB6, RP11-192H23.4, KIF6, DPY19L2P2, RP11-308D16.2, AL023806.1, TMEM212, GADL1, PDE6A, HERC2P5, ALG11, HERC2P8, HELB, CCDC125, GSG1, GYG2P1, UNC80, WTIP, LDHAL6CP, ZNF556, L2HGDH,
ZC3H11D, ZKSCAN3, TMEM182, AC008072.1, TBC1D32, ZNF471, PGM5P2, GNRHR2, KLHL33, RP1-76C18.1, CFAP69, RP11-153M7.3, FAM228B, XKR4, XKR9, ASPA, SULT1B1, CHST12, TCAF2, SFXN2, ZNF383, GLIPR1L2, MYO15A, NOS2P3, EFCAB3,
POTEC, ORC4, CCDC90B, TSSC2, CCDC169, PKD1L2, ADAMTSL3, TCF23, CYP3A5, TTC7B, SERPINA10, KPNA5, NXNL2, CYB5R4, GALR1, TMEM45A, CFAP54, ACSM2A, ZNF493, CEP43, KIAA2012, RP1L1, REXO1L1P, RASEF, ERVW-1,
WDPCP, C4BPB, FRRS1L, ZBTB8B, RP11-536C10.3, FGF13, KIAA1328, CATSPERG, ZSCAN30, C2orf81, INTU, BLOC1S6, MIPOL1, OR4A14P, SHC4, OPRM1, FTO, TBC1D8B, LRRC57, UTS2B, EPPIN, A1BG, PARP15, HTN3, FAM241A,
CES3, SCART1, MROH7, ZNF8, CYP46A1, MMS22L, RP11-74M13.4, ABCC9, STK33, SHISA9, CECR7, TCTN1, CLN5, HAMP, ATP9B, LCLAT1, ORAI2, ABRAXAS1, RILPL2, CTD-2554C21.2, NEGR1, APOL4, AP002962.1, AC008132.13, RP11-402K9.1,
MAB21L3, ATP10B, FSIP2, CT476828.20, BBS5, ZNF382, NPFFR1, FAM47E, ZNF667, CTC-281F24.3, C2CD3, ANKLE1, IGHVII-30-43, C12orf60, LINC02898, FAM227A, SLCO1A2, TAF8, RP11-15J10.8, RPAP2, SLC22A25, ZNF37BP, ZNF765, IGFL4, TPH2,
SLC27A5, PACRGL, MYORG, GTF2IP13, RP11-111M22.2, GOLGA8R, ACSM2B, KCNK6, SPP2, SRD5A1, DISP2, CHRNA7, HTRA4, SPINK9, ABHD12B, RP11-526A4.1, MORC4, C3orf70, CT476828.21, CT476828.5, AC008565.1, ZNF844, UGT8, ATXN3, HYKK,
FRK, CHP2, ANKRD20A3P, ZNF665, ODF2L, SPATA6L, DUX4L26, CAPS2, NOS1, FBXO15, KCNV1, TSLIG3C, ABCA9, REDIC1, SLC38A9, ANKRD20A8P, RP11-47I22.4, STK3, FAM153B, OR7E94P, ZNF766, TEX9, NOPCHAP1, DUX4L19, GABPB2,
MYT1L, GPALPP1, GRAMD4P3, SLC2A5, TOGARAM2, TRPM3, FOXD4L5, NME7, CCDC144A, CSMD3, CACNB4, ZNF169, ZDHHC15, AP1M1, NEDD4, XPNPEP3, AC073333.1, TECRL, GRIN2B, SLC9A4, COL28A1, RP11-169L17.3, ZNF426, SPTLC3, SCAND2P,
ZNF785, ACBD7, TMEM192, RP11-9J18.1, AC004813.1, DYNAP, ASB18, EIF4E, ORC6, HNRNPA1P54, ASTN2, AGO3, SKINT1L, ADH4, GABRG3, GOLGA8F, DELEC1, TYRO3, ZNF527, SLC14A2, ZNF200, PDE12, SSBP2, USP33, PATE4

Transcription factor: HINFP (histone H4 transcription factor)
